# autosomal recessive spinocerebellar ataxia with axonal neuropathy 3

Organism: Homo sapiens
Source: Alliance of Genome Resources disease annotations
Evidence codes: IAGP association of genotype and phenotype; IEA electronic annotation

An autosomal recessive cerebellar ataxia characterized by onset of slowly progressive axonal peripheral neuropathy in the first decade of life, evident in distal muscle weakness and atrophy and distal sensory impairment, followed by cerebellar ataxia and atrophy that has material basis in homozygous or compound heterozygous mutation in the COA7 gene on chromosome 1p32.3.

Associated genes (1):
- COA7 (cytochrome c oxidase assembly factor 7): implicated, IAGP | implicated via orthology, IEA based on Coa7 (Dme)

Identifier: DOID:0070465
Synonyms: COA7-RELATED CONDITION; SCAN3; spinocerebellar ataxia with axonal neuropathy 3; spinocerebellar ataxia with axonal neuropathy type 3
Parent terms: is a Autosomal Recessive Spinocerebellar Ataxia with Axonal Neuropathy
